# populations

Organism: Homo sapiens
Source: Harmonizome dataset GeneRIF Biological Term Annotations
Set type: biological term
Association: gene-biological term associations from literature-supported statements describing functions of genes
Measurement: association by literature curation

Genes (926):
ELF1 MKI67 LTB4R ALDH2 RUNX2 TG FCGR2A KIF21A IL7 ANGPT1 KISS1R CYP2C8 SNCA SRD5A2 UGT1A7 CFB CHKB ABCA1 CD274 HMGA2 C9orf72 TAC3 BCHE MIA3 FOLH1
AFF2 TNFSF10 IRF4 CXCL9 RARB FGFR2 KCNJ2 TNFRSF17 OGG1 TRPV1 LOXL1 PDE3A POLG TLR10 TGFB3 IFNG NOD1 NOTCH1 ARMS2 HMGB2 KIAA1217 LCA5 AGXT MIR502 PTGS2
PLA2G4A BAIAP2 ABCG1 CYP1A1 DAB1 KMT5A RAD51 ARID5B BMPR2 TNIP1 F11 BCL2L11 MMP3 AGTR1 SDHD XPC NFKBIZ TNFRSF18 PELP1 DSG3 DNASE2 CNTNAP2 IL33R PDE4D HNF4A
MYL2 UGT1A6 ABCB1 MC1R SLC1A1 MPO CYP24A1 CDH13 GABRG1 WHAMM STAT4 PNP CD27 ORMDL3 TNFRSF11B MBL2 BEST1 CHGA ALDH7A1 MTNR1B ATXN10 CAV1 CD80 IL2RB TNFSF15
IL21 SFTPD DGKQ C2 NR0B2 CD81 ADIPOQ OLR1 EIF2AK3 PRDM9 ITGB1BP2 TRBV3-1 ADORA2A SGCG CYP2C19 BCR HRH4 SCARB1 PSEN1 FABP5 PPARA GHRL MYH9 GCK GJB2
CYB5R3 POR MSX1 NPY2R HSPA1A SERPINA6 ENSA CETP RNF123 GJA5 GCFC2 TF CILP PRKN SLC22A5 FADS2 MC3R MIR375 ADAM29 RHBG PTGES2 GATA2 IFIH1 MSH2 ACE2
TNFSF11 EPHA2 CCL5 HMGCR ANG ALOX5AP FMO3 SPRR2B ACE CMAHP TLR1 NQO1 ZAP70 XRCC3 LCE3B PAEP TNFRSF13B RGS17 HP DKK1 ARNT MDM2 NR2F1 ALDH3A2 PLPP3
IL23R CYP11A1 CYP1B1 RUNX3 GAD2 SMN1 SLC24A5 SLC45A2 IL2RA MFN2 GABBR1 GC EDN1 TLR6 PRKCH FTO F2 MIR590 TP73 ACTN3 HLA-DQA1 NOS1 CLDN1 APOA5 DRD1
ZNF804A IL4R PLA2G6 SLCO1B3 GJD2 CHEK2 SLC25A38 CCR2 POLL NCR1 HSPD1 ABCC3 PTPRC ALAD APOBEC3B CLPTM1L TCL1A IDH1 IL6 CALB1 RFX6 IL10 PSORS9 HR SGK1
DERL1 CTSZ RGS2 PHEX CASP3 THRB DNASE1L2 NF2 SLCO1B1 LPL CD36 CFAP91 CYP2J2 KIT TCF4 CD19 PMP22 INSR MYO9B MLH1 ASPN ID4 SCNN1A RRIS ADH1C
CSNK1E TPH2 IL7R CHI3L1 EGFR EPCAM MYLK TP53 FCGR3A GH1 BLTP1 NCAM1 IRF8 SRGAP1 MIR196A2 GSTA3 USP26 CAV2 DRD3 LEPR IL12B PPARGC1A TMEM70 TPM3 TAS2R16
STK32B SLC26A4 TGFB1 SQSTM1 VWF SLC14A1 HTRA1 PTGIS EP300 AMELY CAMP DEFA3 SPP1 HTRA2 NAT2 CR1 POU4F3 ERCC2 NR1H4 IL18R1 CD1A CD55 DNASE1L1 AMY1A SH2B1
GSTT1 FUT4 CYP4F2 MTOR ANGPTL3 TNFRSF1A ACP1 SLC12A3 ANO5 KDR MOK FUT2 GPT TYMS IGHMBP2 FGGY CXCL10 PIN1 ADIPOR1 CD59 ICOS ERBB4 NLRP3 IL12RB1 KL
LTC4S KCNQ1 UGT2B17 NF1 CTLA4 IL6R FMR1 GP1BA HLA-DQB1 SELE PICALM CPT1B KCNIP4 HTR2C INHBB MMP9 LIPG IL17A ACVR2A TREM2 NOD2 TSHZ3 LEPQTL1 MIR203A MIR27A
IL1A PORCN SLC6A3 PTGDR RUNX1 GALC KAT2B ALMS1 CD24 TPSAB1 TRPV6 SMN2 TIMD4 WIF1 ITGA2 TNF ITGAM TCN2 LPAR1 TNFSF13 IGFBP3 CYP2D6 IL1RN CLOCK IRAK3
TRAF1 AURKB COL1A1 TMEM67 FABP2 FFAR2 CNTN2 SH2B3 DNASE1 GGCX RGS4 PADI4 DEFB1 ITGA6 FGF2 PLXNA2 CLCNKB ABCC1 GPR83 NOS1AP AGTR2 CLU VKORC1 AS3MT SFTPA1
SIGIRR RP1 CYP3A7 MICA TRB IRF5 IRS1 KLRK1 CD209 LINGO1 BLM PAX4 CFI VEGFA IMPA2 ADAD1 FOXE1 CCR5 CX3CR1 ELOVL5 DRD2 PHRF1 NOS2 MUC4 CMKLR1
STAT1 DSG1 ARRB2 KIR2DL4 SAA1 TMEM38B GPRC6A GSTM1 MFSD8 UCP3 CYP3A4 IGES CPB2 SLC2A1 THADA SIGMAR1 RB1 CHD7 CYP21A2 CNTN4 PTGER1 IFNL3 CAPN10 CEBPE CTSL
CCL2 COL2A1 FXN TLR7 CBX5 LAPTM4B HFE MIR34A CIITA INHA CES1P1 RAC1 ELP3 YWHAH APOB CRP TRIM5 PROM1 SUMO4 PDC SLC16A11 PHACTR2 DRD4 WT1 PCDH15
AGT P2RX7 DCTN1 SLC15A2 KISS1 PSMA6 TAS2R38 DEFB103A MTHFR LRRK2 FLT3LG IL18 OPA1 PDGFRA FGFR3 CD28 GSTO1 CHIT1 ADIPOR2 C4A HIF1A S100A4 TGM5 KLF11 VPS35
IL36RN WNK1 STAT3 LDAH CYP1A2 KIR2DL5A OXT TACR3 RHCG MMP1 PARK7 NPC1L1 ADRB3 KLF14 GSTO2 KRAS PKLR IL5RA GSTM3 HLA-C ABCG5 PSMA4 SLC29A1 GSTP1 KIF6
MEF2A IGF2BP2 MLH3 ADGRA3 CD6 BDNF TLR4 GJB1 CHRNA3 HTT PHF11 UGT1A1 MIR146A ASPRV1 SMAD1 FANCC ALDH1A1 BTNL2 COMT CXCL8 BCL2 PTEN IL22 FOXP2 ADH4
SELL CD83 SOX6 FCRL3 HOXB13 MYC DBI GALNT11 APOE SOD2 NFKB1 CD5L APC MUC1 AMELX WWC1 JAK2 NES POU5F1 HLA-DRB1 SERPINE1 F5 PPARD MYBPC3 AIP
VDR BANK1 CD247 OPRM1 CAMKK1 GCG CTNNB1 CD8A FGFR4 EDNRB AKT1 SCNN1D HTR3C SOS1 KIR2DS5 KIR3DS1 NGFR MYL3 G6PD CYP2A6 IL18RAP ADAM33 MIF TNFAIP3 MCPH1
MTRR LRCH1 SHH JAK1 HNF1A PTS SERPINC1 DMPK PLIN1 PRNP NOTCH4 ACVRL1 SMAD3 IRAK1 HLA-B MGMT BRAF APAF1 FGA JAG2 CHRNB4 CD14 ETS1 FCGR2B OCA2
CYP17A1 SOX2 LDLR SOD1 COL11A2 IL4 SLC18A3 CSF2 KCNJ3 CLEC4A CDC45 NRG1 HPSE HLA-A CD200 ATP7B LRP1 EGF IL16 KIR3DL1 FOXO3 CSF3 ATM ADAMTS5 BTBD9
ERBB3 ADORA1 FLT3 PTPN22 FADS1 ABCG2 RIPK2 FCGR3B GPX1 ACADS HBB ITGB1 G6PC3 LIPA GDF5 RTN4 SERPINB9 IRF1 BTC PLD2 MUC5AC CEACAM1 SIRT1 BBS1 GBA1
CALCA CDKAL1 ERCC5 NPY ISL1 ATXN2 GIGYF2 APP SIX5 TYR EDAR FABP4 ELN CASP8 FOXP3 PRPF31 CLPS SLC6A4 PIK3CD NCF2 SGCE APEX1 GALT FOXO1 NANOG
GHR EXT1 INSIG2 ABCC11 CYP46A1 FGF9 FLRT2 CPT1A KIR2DS2 FASLG AR SELP CGGBP1 KNG1 ATXN1 GALNT2 ADH1B SMAD4 GABBR2 MECP2 MYOC CCR6 STAT5B ESR1 APOC3
EPAS1 TNFRSF1B CALU PNPLA3 CDKN2A SLC11A1 TCF7L2 DPP6 MKS1 ERBB2 CFH XRCC1 UBIAD1 DEFB103B XRCC5 FBN1 HNF1B HMOX1 EPHX1 KCNMB1 PLCE1 ADD1 INS FLG UGT2B7
KIR2DL3 NOS3 SYN3 CUBN MUTYH TRIB1 CYP2E1 REN TRBV18 CYP7B1 ACKR1 LFNG PROX1 ABL1 TNFSF4 KIR2DL2 GCH1 IGF2R SLC16A4 IRF6 CFTR GAA CCND1 CD34 IZUMO1
XIAP CYP4A11 PSMD3 MRC1 CYP2B6 PDYN LTA MIR586 ABCC5 CMA1 BIRC5 LTB4R2 SIGLEC14 LHX6 GH2 LTA4H GUCY2D CD86 IBD5 LEP XBP1 APOA2 DEFB4A TAP2 FGG
DENND1A DNASE1L3 UCHL1 FAS C3 GFRA1 ANO1 HLA-DPA1 ERCC1 GNB3 LCT TLR2 BMI1 DAOA-AS1 FZD3 PAPPA MCAM CALHM1 PON1 MSMB MRPL37 MC4R TMIE GHSR BRAP
ADH7 LCE3C MAPT XRCC6 BTN2A1 WDTC1 APOBEC3F SNCG ABCG8 MMP2 MRPL19 CXCR4 SLC40A1 ATG16L1 ABCC2 ASIP HAVCR2 CD44 SSTR2 COL1A2 MMP7 FURIN SIRT2 KCNJ11 GZMB
PRRT2 GRN F8 TSHZ2 CD38 TLR9 PGR HLA-DPB1 IL2 BRCA2 HLA-G EVC CYCS PLAT IFNB1 NEWENTRY SIX1 PECAM1 PPARG CHRNA5 BRCA1 OAS1 TIRAP MDM4 ZEB1
CYP3A5 ABCC8 CYP2C9 TLR5 PAH JAG1 TPMT PDCD1 ADRB2 S100A9 FAM167A GABRA2 ABCA4 CXCL12 PALB2 IL1B MTTP CYP2R1 CDH1 MYLIP MIR499A CDKN1A SNCB HNRNPA1 AVPR2
TSPO ENTPD1 OTC FUT3 ITGA4 F12 FOXP4 F7 RHO LGALS2 SEZ6L2 ANK3 AHR BLK NECTIN1 ADRB1 DAOA XG APOA1 TSLP CCR7 TSPAN18 CXCR1 PLA2G7 CRB1
MEFV
